Organism: Saccharomyces cerevisiae S288C
Source: Alliance of Genome Resources disease annotations
Evidence codes: IEA electronic annotation

Associated genes (1):
- PDA1 (pyruvate dehydrogenase (acetyl-transferring) subunit E1 alpha): implicated via orthology, IEA based on PDHA2 (Hsa)

Disease: spermatogenic failure 70
A spermatogenic failure characterized by azoospermia or sperm immotility and necrozoospermia that has material basis in homozygous mutation in the PDHA2 gene on chromosome 4q22.3.
Identifier: DOID:0070569
Synonyms: SPGF70
Parent terms: is a autosomal recessive disease; is a spermatogenic failure
